Organism: Drosophila melanogaster
Source: Gene Ontology annotations
Aspect: biological process
Evidence codes: IBA biological aspect of ancestor; IDA direct assay

Genes annotated directly (4):
- Ugalt (UDP-galactose transporter): involved in, IDA PMID:11784306; IBA
- frc (fringe connection): involved in, IDA PMID:11533661
- senju (senju): involved in, IDA PMID:25901322
- meigo (medial glomeruli): involved in, IBA

Shown not to apply (1):
- nac (neuronally altered carbohydrate): involved in, IDA PMID:16344471

GO term: UDP-galactose transmembrane transport
The process in which UDP-galactose is transported across a membrane.
Identifier: GO:0072334
Synonyms: UDP-galactose membrane transport
Parent terms: is a pyrimidine nucleotide-sugar transmembrane transport
